# regulation of postsynaptic density assembly

Organism: Macaca mulatta
Source: Gene Ontology annotations
Aspect: biological process
Evidence codes: IBA biological aspect of ancestor; IEA electronic annotation

Any process that modulates the frequency, rate or extent of postsynaptic density assembly, the aggregation, arrangement and bonding together of a set of components to form a postsynaptic density.

Genes annotated directly (4):
- CASKIN1 (CASK interacting protein 1): involved in, IBA; IEA
- LRFN4 (leucine rich repeat and fibronectin type III domain containing 4): involved in, IBA; IEA
- LRRC4B (leucine rich repeat containing 4B): involved in, IBA
- PRICKLE2 (prickle planar cell polarity protein 2): involved in, IBA

Genes annotated directly: involved in, IEA (8):
NLGN1, IQSEC2, IL1RAP, PTPRS, CBLN1, GRID2, PRICKLE1, PTK2B

Identifier: GO:0099151
Parent terms: is a regulation of postsynaptic specialization assembly; is a regulation of excitatory synapse assembly; is a regulation of postsynaptic density organization
Regulates: regulates postsynaptic density assembly
